GO term: nucleosome assembly
Species: Drosophila melanogaster
Database: Gene Ontology annotations
Description: The aggregation, arrangement and bonding together of a nucleosome, the beadlike structural units of eukaryotic chromatin composed of histones and DNA.
Identifier: GO:0006334
Synonyms: nucleosome modeling
Parent terms: is a nucleosome organization; is a protein-DNA complex assembly; part of chromatin organization
Aspect: biological process
Evidence codes: IBA biological aspect of ancestor; IDA direct assay; IEA electronic annotation; ISS sequence or structural similarity; NAS non-traceable author statement

Genes annotated directly (49):
- Caf1-105 (Chromatin assembly factor 1, p105 subunit): involved in, IDA PMID:11533245; IBA
- Caf1-180 (Chromatin assembly factor 1, p180 subunit): involved in, IDA PMID:11533245; IBA
- CG3708 (uncharacterized protein): involved in, IEA; IBA
- CG5815 (uncharacterized protein): involved in, IBA
- Df31 (Decondensation factor 31): involved in, IDA PMID:7737122
- His2A:CG31618 (histone H2A): involved in, NAS PMID:2536150
- His2A:CG33808 (histone H2A): involved in, NAS PMID:2536150
- His2A:CG33814 (histone H2A): involved in, NAS PMID:2536150
- His2A:CG33817 (histone H2A): involved in, NAS PMID:2536150
- His2A:CG33820 (histone H2A): involved in, NAS PMID:2536150
- His2A:CG33823 (histone H2A): involved in, NAS PMID:2536150
- His2A:CG33826 (histone H2A): involved in, NAS PMID:2536150
- His2A:CG33829 (histone H2A): involved in, NAS PMID:2536150
- His2A:CG33832 (histone H2A): involved in, NAS PMID:2536150
- His2A:CG33835 (histone H2A): involved in, NAS PMID:2536150
- His2A:CG33838 (histone H2A): involved in, NAS PMID:2536150
- His2A:CG33841 (histone H2A): involved in, NAS PMID:2536150
- His2A:CG33844 (histone H2A): involved in, NAS PMID:2536150
- His2A:CG33847 (histone H2A): involved in, NAS PMID:2536150
- His2A:CG33850 (histone H2A): involved in, NAS PMID:2536150
- His2A:CG33862 (histone H2A): involved in, NAS PMID:2536150
- His2A:CG33865 (histone H2A): involved in, NAS PMID:2536150
- His3.3A (Histone H3.3A): involved in, NAS PMID:7557364
- His4:CG31611 (histone H4): involved in, IDA PMID:8690091; ISS; IBA
- His4:CG33869 (histone H4): involved in, IDA PMID:8690091; ISS; IBA
- His4:CG33871 (histone H4): involved in, IDA PMID:8690091; ISS; IBA
- His4:CG33873 (histone H4): involved in, IDA PMID:8690091; ISS; IBA
- His4:CG33875 (histone H4): involved in, IDA PMID:8690091; ISS; IBA
- His4:CG33877 (histone H4): involved in, IDA PMID:8690091; ISS; IBA
- His4:CG33879 (histone H4): involved in, IDA PMID:8690091; ISS; IBA
- His4:CG33881 (histone H4): involved in, IDA PMID:8690091; ISS; IBA
- His4:CG33883 (histone H4): involved in, IDA PMID:8690091; ISS; IBA
- His4:CG33885 (histone H4): involved in, IDA PMID:8690091; ISS; IBA
- His4:CG33887 (histone H4): involved in, IDA PMID:8690091; ISS; IBA
- His4:CG33889 (histone H4): involved in, IDA PMID:8690091; ISS; IBA
- His4:CG33891 (histone H4): involved in, IDA PMID:8690091; ISS; IBA
- His4:CG33893 (histone H4): involved in, IDA PMID:8690091; ISS; IBA
- His4:CG33895 (histone H4): involved in, IDA PMID:8690091; ISS; IBA
- His4:CG33897 (histone H4): involved in, IDA PMID:8690091; ISS; IBA
- His4:CG33899 (histone H4): involved in, IDA PMID:8690091; ISS; IBA
- His4:CG33901 (histone H4): involved in, IDA PMID:8690091; ISS; IBA
- His4:CG33903 (histone H4): involved in, IDA PMID:8690091; ISS; IBA
- His4:CG33905 (histone H4): involved in, IDA PMID:8690091; ISS; IBA
- His4:CG33907 (histone H4): involved in, IDA PMID:8690091; ISS; IBA
- His4:CG33909 (histone H4): involved in, IDA PMID:8690091; ISS; IBA
- His4r (Histone H4 replacement): involved in, IDA PMID:8690091; ISS; IBA
- mil (milkah): involved in, IDA PMID:23454210; IEA; IBA
- Nap1 (Nucleosome assembly protein 1): involved in, IDA PMID:23454210; IDA PMID:8649423; IEA; IBA
- P32 (P32): involved in, IDA PMID:25228646

Genes annotated directly: involved in, IEA (26):
BigH1, enok, His1:CG31617, His1:CG33801, His1:CG33804, His1:CG33807, His1:CG33810, His1:CG33813, His1:CG33816, His1:CG33819, His1:CG33822, His1:CG33825, His1:CG33828, His1:CG33831, His1:CG33834, His1:CG33837, His1:CG33840, His1:CG33843, His1:CG33846, His1:CG33849, His1:CG33852, His1:CG33855, His1:CG33858, His1:CG33861, His1:CG33864,
Set

Genes annotated directly: involved in, ISS; IBA (23):
His3:CG31613, His3:CG33803, His3:CG33806, His3:CG33809, His3:CG33812, His3:CG33815, His3:CG33818, His3:CG33821, His3:CG33824, His3:CG33827, His3:CG33830, His3:CG33833, His3:CG33836, His3:CG33839, His3:CG33842, His3:CG33845, His3:CG33848, His3:CG33851, His3:CG33854, His3:CG33857, His3:CG33860, His3:CG33863, His3:CG33866
